Organism: Dictyostelium discoideum
Source: Gene Ontology annotations
Aspect: biological process
Evidence codes: IBA biological aspect of ancestor

Genes annotated directly: involved in, IBA (4):
DDB_G0290623 DDB_G0276531 DDB_G0277337 DDB_G0276633

GO term: mitochondrial tRNA 3'-end processing
The process in which the 3' end of a pre-tRNA molecule is converted to that of a mature tRNA in the mitochondrion.
Identifier: GO:1990180
Synonyms: tRNA 3' processing in mitochondria; tRNA 3' processing in mitochondrion; tRNA 3'-end processing in mitochondria
Parent terms: is a mitochondrial RNA 3'-end processing; is a tRNA 3'-end processing; is a mitochondrial tRNA processing
